Nervous System Diseases
Homo sapiens, miEAA, miRWalk Diseases mature

microRNAs (2):
hsa-miR-146a-5p, hsa-miR-125b-5p
